Organism: Rattus norvegicus
Source: miEAA, MNDR mature

microRNAs (2):
rno-miR-146a-5p rno-miR-181b-5p

microRNA set: Silicosis
